# phosphatidylinositol-3-phosphate phosphatase activity

Organism: Sus scrofa
Source: Gene Ontology annotations
Aspect: molecular function
Evidence codes: IBA biological aspect of ancestor; IEA electronic annotation

Catalysis of the reaction: 1-phosphatidyl-1D-myo-inositol 3-phosphate + H2O = 1-phosphatidyl-1D-myo-inositol + phosphate.

Genes annotated directly (6):
- MTMR14 (myotubularin related protein 14): enables, IEA; IBA
- MTMR3 (myotubularin related protein 3): enables, IEA; IBA
- MTMR7 (myotubularin related protein 7): enables, IBA
- MTMR8 (myotubularin related protein 8): enables, IBA
- SACM1L (SAC1 like phosphatidylinositide phosphatase): enables, IEA
- SYNJ1 (synaptojanin 1): enables, IEA

Genes annotated directly: enables, IBA; IEA (5):
MTM1, LOC100739485, MTMR2, MTMR4, MTMR1

Identifier: GO:0004438
Synonyms: phosphatidylinositol-3-phosphatase activity
Parent terms: is a phosphatidylinositol monophosphate phosphatase activity
